female breast cancer
Mus musculus, Rat Genome Database disease ontology annotations

A breast cancer that develops from breast tissue in females.

Identifier: DOID:0050671
Parent terms: is a breast cancer
Child terms with annotated genes: female breast carcinoma (1)
Evidence codes: IMP mutant phenotype; ISO sequence orthology

Genes annotated directly (9):
- Palb2 (partner and localizer of BRCA2): susceptibility, ISO PMID:30303537
- Fanci (Fanconi anemia, complementation group I): susceptibility, ISO PMID:30303537
- Rtel1 (regulator of telomere elongation helicase 1): susceptibility, ISO PMID:30303537
- Mast1 (microtubule associated serine/threonine kinase 1): susceptibility, ISO PMID:30303537
- Atm (ataxia telangiectasia mutated): susceptibility, ISO PMID:30303537
- Fes (Fes proto-oncogene, tyrosine kinase): onset, IMP PMID:15867340
- Chek2 (checkpoint kinase 2): susceptibility, ISO PMID:30303537
- Ctcf (CCCTC-binding factor): disease progression, ISO PMID:32435142
- Polh (polymerase (DNA directed), eta (RAD 30 related)): susceptibility, ISO PMID:30303537

Further genes annotated to more specific terms (1):
Fgfr2
